Fuchs' dystrophy
Homo sapiens, Enrichr library PheWeb 2019

Set type: genes mapped to variants associated with a trait
Resource: http://pheweb.sph.umich.edu/

Genes (21):
SOAT1, FLJ00325, AL160286.1, SCD5, DHX15, ELF5, TDRD5, AXDND1, TAPT1, TCF4, RAB27B, GLRA3, EMC4, L3MBTL4, MYO1B, F13A1, C10orf67, CDS1, PTPN20, LPP, NUTM1
